GO term: monoatomic anion transmembrane transporter activity
Species: Danio rerio
Database: Gene Ontology annotations
Description: Enables the transfer of a negatively charged ion from one side of a membrane to the other.
Identifier: GO:0008509
Synonyms: anion transporter activity
Parent terms: is a monoatomic ion transmembrane transporter activity
Child terms with annotated genes: monoatomic anion channel activity (48); chloride transmembrane transporter activity (83); iodide transmembrane transporter activity (2); monoatomic anion:monoatomic cation symporter activity (30); bicarbonate:monoatomic anion antiporter activity (9)
Aspect: molecular function
Evidence codes: IEA electronic annotation

Genes annotated directly: enables, IEA (11):
slc4a10a, slc4a10b, slc4a2a, slc4a2b, slc4a3, slc4a4a, slc4a4b, slc4a5a, slc4a5b, slc4a7, slc4a8

Further genes annotated to more specific terms (88):
- abcc4 (ATP binding cassette subfamily C member 4 (PEL blood group))
- ano2a (anoctamin 2a)
- ano2b (anoctamin 2b)
- best1 (bestrophin 1)
- best2 (bestrophin 2)
- best4 (bestrophin 4)
- bsnd (barttin CLCNK type accessory subunit beta)
- cftr (CF transmembrane conductance regulator)
- clcc1 (chloride channel CLIC like 1)
- clcn1a (chloride voltage-gated channel 1a)
- clcn1b (chloride voltage-gated channel 1b)
- clcn2b (chloride voltage-gated channel 2b)
- clcn3 (Cl-/H+ antiporter 3)
- clcn5a (Cl-/H+ antiporter 5a)
- clcn5b (Cl-/H+ antiporter 5b)
- clcn6 (Cl-/H+ antiporter 6)
- clic2 (CLIC family member 2)
- clic6
- gabra1 (gamma-aminobutyric acid type A receptor subunit alpha1)
- gabrb1 (gamma-aminobutyric acid type A receptor subunit beta1)
- gabrb2a (gamma-aminobutyric acid type A receptor subunit beta2a)
- gabrb3 (gamma-aminobutyric acid type A receptor subunit beta3)
- gabrb4 (gamma-aminobutyric acid type A receptor subunit beta4)
- gabrd (gamma-aminobutyric acid type A receptor subunit delta)
- gabrg2 (gamma-aminobutyric acid type A receptor subunit gamma2)
- gabrp (gamma-aminobutyric acid type A receptor subunit pi)
- gabrr1 (gamma-aminobutyric acid type A receptor subunit rho1)
- gabrr2a (gamma-aminobutyric acid type A receptor subunit rho2a)
- gabrr3b
- gabrz (gamma-aminobutyric acid type A receptor subunit zeta)
- glra1 (glycine receptor, alpha 1)
- glra3 (glycine receptor, alpha 3)
- glra4a (glycine receptor, alpha 4a)
- glrba (glycine receptor, beta a)
- gphra (golgi pH regulator A)
- lrrc8ab (leucine rich repeat containing 8 VRAC subunit Ab)
- lrrc8c (leucine rich repeat containing 8 VRAC subunit C)
- lrrc8da (leucine rich repeat containing 8 VRAC subunit Da)
- mfsd8 (major facilitator superfamily domain containing 8)
- pacc1 (proton activated chloride channel 1)
- si:ch211-117c9.5 (si:ch211-117c9.5)
- si:ch211-132b12.2 (si:ch211-132b12.2)
- si:ch211-132b12.3 (si:ch211-132b12.3)
- si:ch211-132b12.6 (si:ch211-132b12.6)
- si:zfos-323e3.4 (si:zfos-323e3.4)
- slc12a1 (solute carrier family 12 member 1)
- slc12a10.1 (solute carrier family 12 member 10, tandem duplicate 1)
- slc12a10.2 (solute carrier family 12 member 10, tandem duplicate 2)
- slc12a10.3 (solute carrier family 12 member 10, tandem duplicate 3)
- slc12a2 (solute carrier family 12 member 2)
- slc12a2l (solute carrier family 12 member 2-like)
- slc12a3 (solute carrier family 12 member 3)
- slc12a4 (solute carrier family 12 member 4)
- slc12a5a (solute carrier family 12 member 5a)
- slc12a5b (solute carrier family 12 member 5b)
- slc12a6 (solute carrier family 12 member 6)
- slc12a7a (solute carrier family 12 member 7a)
- slc12a7b (solute carrier family 12 member 7b)
- slc12a8 (solute carrier family 12 member 8)
- slc12a9 (solute carrier family 12 member 9)
- slc17a6a (solute carrier family 17 member 6a)
- slc17a6b (solute carrier family 17 member 6b)
- slc17a8 (solute carrier family 17 member 8)
- slc18a2 (solute carrier family 18 member 2)
- slc25a14 (solute carrier family 25 member 14)
- slc26a1 (solute carrier family 26 member 1)
- slc26a10 (solute carrier family 26 member 10)
- slc26a2 (solute carrier family 26 member 2)
- slc26a4 (solute carrier family 26 member 4)
- slc26a5 (solute carrier family 26 member 5)
- slc26a6.2 (solute carrier family 26 member 6, tandem duplicate 2)
- slc26a6l2 (solute carrier family 26 member 6, like 2)
- slc39a14 (solute carrier family 39 member 14)
- slc5a5 (solute carrier family 5 member 5)
- slc6a1a (solute carrier family 6 member 1a)
- slc6a1l (solute carrier family 6 member 1, like)
- slc6a2 (solute carrier family 6 member 2)
- slc6a22.1 (solute carrier family 6 member 22, tandem duplicate 1)
- slc6a6a (solute carrier family 6 member 6a)
- slc6a8 (solute carrier family 6 member 8)
- ttyh1 (tweety family member 1)
- ttyh2 (tweety family member 2)
- ttyh2l (tweety homolog 2, like)
- ttyh3a (tweety family member 3a)
- ttyh3b (tweety family member 3b)
- vdac3 (voltage-dependent anion channel 3)
- zgc:153039 (zgc:153039)
- zgc:158427 (zgc:158427)
